# Chronic beryllium disease ORPHA:133

Organism: Homo sapiens
Source: Enrichr library Orphanet Augmented 2021
Set type: genes associated with a disease
Resource: http://www.orphadata.org/

Genes (101):
- ABI3 (ABI family member 3)
- ADA2 (adenosine deaminase 2)
- AIF1 (allograft inflammatory factor 1)
- ALOX5AP (arachidonate 5-lipoxygenase activating protein)
- AOAH (acyloxyacyl hydrolase)
- ARHGAP25 (Rho GTPase activating protein 25)
- ARHGAP30 (Rho GTPase activating protein 30)
- ARHGAP9 (Rho GTPase activating protein 9)
- BIN2 (bridging integrator 2)
- C1orf162 (chromosome 1 open reading frame 162)
- CCL4 (C-C motif chemokine ligand 4)
- CCR5 (C-C motif chemokine receptor 5)
- CD1C (CD1c molecule)
- CD300A (CD300a molecule)
- CD4 (CD4 molecule)
- CD48 (CD48 molecule)
- CD52 (CD52 molecule)
- CD53 (CD53 molecule)
- CD74 (CD74 molecule)
- CD79B (CD79b molecule)
- CD84 (CD84 molecule)
- CD86 (CD86 molecule)
- CIITA (class II major histocompatibility complex transactivator)
- CSF2RB (colony stimulating factor 2 receptor subunit beta)
- CTSS (cathepsin S)
- CYBB (cytochrome b-245 beta chain)
- CYTH4 (cytohesin 4)
- CYTIP (cytohesin 1 interacting protein)
- DOK2 (docking protein 2)
- EVI2B (ecotropic viral integration site 2B)
- FCER1G (Fc epsilon receptor Ig)
- FCGR2B (Fc gamma receptor IIb)
- FCGR2C (Fc gamma receptor IIc (gene/pseudogene))
- FCGR3A (Fc gamma receptor IIIa)
- FGD2 (FYVE, RhoGEF and PH domain containing 2)
- FGL2 (fibrinogen like 2)
- FGR (FGR proto-oncogene, Src family tyrosine kinase)
- GIMAP4 (GTPase, IMAP family member 4)
- GIMAP5 (GTPase, IMAP family member 5)
- GIMAP6 (GTPase, IMAP family member 6)
- GIMAP7 (GTPase, IMAP family member 7)
- GIMAP8 (GTPase, IMAP family member 8)
- GMFG (glia maturation factor gamma)
- GPR183 (G protein-coupled receptor 183)
- GPR65 (G protein-coupled receptor 65)
- HAVCR2 (hepatitis A virus cellular receptor 2)
- HCK (HCK proto-oncogene, Src family tyrosine kinase)
- HCLS1 (hematopoietic cell-specific Lyn substrate 1)
- HLA-DPB1 (major histocompatibility complex, class II, DP beta 1)
- HVCN1 (hydrogen voltage gated channel 1)
- IGHM (immunoglobulin heavy constant mu)
- IGKC (immunoglobulin kappa constant)
- IKZF1 (IKAROS family zinc finger 1)
- IL10RA (interleukin 10 receptor subunit alpha)
- IL16 (interleukin 16)
- IRAG2 (inositol 1,4,5-triphosphate receptor associated 2)
- IRF8 (interferon regulatory factor 8)
- ITGAL (integrin subunit alpha L)
- ITGAX (integrin subunit alpha X)
- JAML (junction adhesion molecule like)
- LAPTM5 (lysosomal protein transmembrane 5)
- LCP2 (lymphocyte cytosolic protein 2)
- LILRB1 (leukocyte immunoglobulin like receptor B1)
- LILRB2 (leukocyte immunoglobulin like receptor B2)
- LILRB4 (leukocyte immunoglobulin like receptor B4)
- LSP1 (lymphocyte specific protein 1)
- LY86 (lymphocyte antigen 86)
- MNDA (myeloid cell nuclear differentiation antigen)
- MPEG1 (macrophage expressed 1)
- MS4A1 (membrane spanning 4-domains A1)
- MS4A14 (membrane spanning 4-domains A14)
- MS4A6A (membrane spanning 4-domains A6A)
- MS4A7 (membrane spanning 4-domains A7)
- MYO1F (myosin IF)
- NAPSB (napsin B aspartic peptidase (pseudogene))
- NCF1 (neutrophil cytosolic factor 1)
- NCF1B (neutrophil cytosolic factor 1B (pseudogene))
- NCF1C (neutrophil cytosolic factor 1C (pseudogene))
- NCF4 (neutrophil cytosolic factor 4)
- NCKAP1L (NCK associated protein 1 like)
- PARVG (parvin gamma)
- PIK3R5 (phosphoinositide-3-kinase regulatory subunit 5)
- PIK3R6 (phosphoinositide-3-kinase regulatory subunit 6)
- PLEK (pleckstrin)
- PTPRC (protein tyrosine phosphatase receptor type C)
- RASAL3 (RAS protein activator like 3)
- RGS1 (regulator of G protein signaling 1)
- RNASE6 (ribonuclease A family member 6)
- SAMSN1 (SAM domain, SH3 domain and nuclear localization signals 1)
- SASH3 (SAM and SH3 domain containing 3)
- SLA (Src like adaptor)
- SLAMF1 (signaling lymphocytic activation molecule family member 1)
- SNX20 (sorting nexin 20)
- SPI1 (Spi-1 proto-oncogene)
- TAGAP (T cell activation RhoGTPase activating protein)
- TASL (TLR adaptor interacting with endolysosomal SLC15A4)
- TLR7 (toll like receptor 7)
- TMEM273 (transmembrane protein 273)
- TNFRSF1B (TNF receptor superfamily member 1B)
- TYROBP (transmembrane immune signaling adaptor TYROBP)
- WDFY4 (WDFY family member 4)
